axial mesodermal cell fate specification
Rattus norvegicus, Gene Ontology annotations

The process in which a cell becomes capable of differentiating autonomously into an axial mesoderm cell in an environment that is neutral with respect to the developmental pathway; upon specification, the cell fate can be reversed.

Identifier: GO:0048327
Synonyms: axial mesoderm cell fate specification
Parent terms: is a mesodermal cell fate specification; part of axial mesodermal cell fate commitment
Aspect: biological process
Evidence codes: ISO sequence orthology

Genes annotated directly (1):
- Nodal (nodal growth differentiation factor): acts upstream of or within, ISO
